Compound: PD218672
Species: Homo sapiens
Database: Probes & Drugs

Targets (6):
- CHRNA4 (cholinergic receptor nicotinic alpha 4 subunit): cellular pActivity 5.22
- REP: biochemical pActivity 5.7
- CHRNA3 (cholinergic receptor nicotinic alpha 3 subunit): cellular pActivity 4.58
- CHRNB2 (cholinergic receptor nicotinic beta 2 subunit): cellular pActivity 5.22
- CHRNB3 (cholinergic receptor nicotinic beta 3 subunit): cellular pActivity 4.58
- CHRNA6 (cholinergic receptor nicotinic alpha 6 subunit): cellular pActivity 4.58
